Organism: Rattus norvegicus
Source: Rat Genome Database disease ontology annotations
Evidence codes: ISO sequence orthology

Genes annotated directly (1):
- Tgfb2 (transforming growth factor, beta 2): ISO from OMIM; ISO from ClinVar PMID:25046559

Disease: Camurati-Engelmann disease 2
An osteosclerosis characterized by progressive diaphyseal dysplasia, associated with a waddling gait, muscle weakness, and severe leg pain that has material basis in heterozygous mutation in the TGFB2 gene on chromosome 1q41.
Identifier: DOID:0061230
Synonyms: CAEND2; Camurati-Engelmann disease, type 2; Camurati-Engelmann disease, type II; progressive diaphyseal dysplasia with striations of the bones
Parent terms: is a autosomal dominant disease; is a Camurati-Engelmann disease
